# ZNF566 (zinc finger protein 566)

Organism: Homo sapiens
Source: ChEA3 tissue library, colon
Content: genes co-expressed with the factor in samples of this tissue

Co-expressed genes (300):
FAAP24, CHMP1B2P, MAP3K15, ZNF570, SLC9B1, KCNAB3, KCNE4, CDC20B, DUSP19, DTWD1, AP3B2, EFHB, FBXO24, ZNF791, SYN3, CCDC163, TMEM17, FER1L5, SLC47A1, ZNF540, DNAL1, ZNF333, PPP5D1P, AP4S1, KANSL1L,
WDR17, UNC79, ABCB5, MAGI2, PDCD6IPP2, NFX1, JAKMIP2, SYNPO2L, WHAMMP3, TPTE2P2, ZNF835, ZNF383, KIAA0825, KCNB1, ULK2, TMEM239, PXMP4, CECR2, ZNF891, NTRK3, TTC7B, CFAP251, CYP46A1, ZNF525, LRRC2,
FRRS1L, EFCAB5, ZNF250, MEIOC, DAAM1, SLITRK5, TMEM116, CYP4F8, RP11-77H9.1, NIPSNAP3B, ZNF480, ZNF426, CLN5, RNF115, ZNF605, INTS6, ASPA, CCDC127, C2orf92, ZNF382, KIR3DX1, NANOG, ZNF780A, AC063976.7, RP11-455G16.1,
PGBD4, MCF2L2, SLC25A45, FAM76A, TOGARAM2, SSTR2, OLAH, DELEC1, CCDC38, MTO1, ANKRD20A19P, ZNF674, CCDC144A, FGF13, FAM228B, ADAM32, ZNF445, CCDC122, PDE11A, SRD5A1, TBC1D7, OPRM1, RP11-762H8.2, SLC1A6, CACNA1A,
GALR1, YWHAQP5, CSMD3, KLRD1, CFAP69, KIF6, GPALPP1, CYB5R5, CTD-2554C21.2, SCRG1, CDH18, KIAA2012, AP006285.1, AP006285.2, ZFP82, ZSCAN30, INTU, LINC02898, PUS7L, ZNF542P, ZNF568, ABRAXAS1, TRMT9B, AP003068.18, ABCA9,
GTF2IP7, MLANA, PINLYP, CACNB4, FAR2P3, PCDHA4, ARHGAP28, RP11-169L17.3, FDXACB1, CA14, ZDHHC15, KCNJ16, TMEM78, ZNF765, ZNF620, CTD-2311M21.2, FAM227A, CFAP74, SLC19A4P, HTN1, RGSL1, HNRNPA1P54, KIN, SPTLC3, TMEM213,
ANKRD20A3P, RP11-307A17.2, AKR1B15, ZNF527, FBXO15, POU5F2, C2orf81, TCAF2, ZNF99, TPH2, PATE4, RILPL1, RP11-58E21.1, KCNV1, SLC36A3, LDHAL6CP, CYP1A2, WTIP, ERVW-1, PCDH15, KYNU, CTC-539A10.7, CACNG8, RP11-586D19.1, TCTN1,
RNFT2, CSPG4P12, CFAP221, LCLAT1, UNC80, MORN3, TMPRSS11B, CYP27C1, PLEKHD1, KCNA7, CNR2, ODAD1, NEK5, ZNF562, FRK, PLA2G2C, NEGR1, SLC36A2, SLC4A8, ZKSCAN3, AP002962.1, TSPAN10, GRM6, PKD1L2, EFCAB6,
DYNAP, OLA1P3, ZNF493, ZNF225, CFAP92, PLEKHA5, ZNF774, RP11-809N15.3, COX18, ADCY2, CDKL5, GPR137C, ZNF470, TRIM13, RP5-1000K24.2, AC005281.1, ZNF626, CCDC169, APELA, HTRA4, MYLK3, ZNF37BP, C8orf34, FAM186A, SFT2D3,
ZNF675, SLC16A10, TMC2, RP11-386I23.1, HOMER2, ZNF345, UNC13C, CA6, ZNF829, KCNMB3, SLC7A14, APOL4, ZC3H11D, CLLU1, RP11-624J6.2, ZNF280D, CCDC30, CEACAM22P, STK33, CREG2, ZNF667, SAG, TIGD1, TRAPPC3L, ZNF26,
CCL16, C3orf62, EYS, DMC1, SPATA6L, C1orf146, GLB1L3, SCD5, ZFP14, RPS4XP5, FAM241A, AL023806.1, KLHL35, AC156455.2, ZFP42, PGBD2, WHAMMP2, RAD9B, DENND2C, TPTEP1, CHRNB4, IFT22, RP11-453N18.1, RPS6KA5, AC008132.13,
EPPIN, ZNF559, RHD, SNTN, CYP17A1, SULT1C5P, CYP20A1, CNDP1, DMAC2L, RFTN2, CASP14, NPAP1, TPRXL, ACOXL, SEC14L6, PARP15, NXNL2, SHISA9, PRR3, SLC35E3, CDH12, CCT6B, TEX9, NOS2P3, RPS6KL1
